# Subtelomeric Heterochromatin Formation (GO:0031509)

Organism: Homo sapiens
Source: Enrichr library GO Biological Process 2026
Set type: genes annotated to a Gene Ontology biological process
Resource: http://www.geneontology.org/

Genes (9):
ATRX, DAXX, DOT1L, EZH1, EZH2, RIF1, SIRT1, SIRT2, SIRT6
